Phenotype: normal protein localization to lateral cell cortex during vegetative growth
Species: Schizosaccharomyces pombe
Database: PomBase single-locus phenotype annotations
Description: A cell phenotype observed in the vegetative growth phase of the life cycle in which the localization of a protein to the lateral cell cortex is normal (i.e. indistinguishable from wild type).
Identifier: FYPO:0007283
Synonyms: normal protein localisation to lateral cell cortex during vegetative growth; normal protein localization to lateral cortex during vegetative growth
Parent terms: is a normal protein localization to cell cortex during vegetative growth

Genes whose perturbation gives this phenotype (2):
- hob2 (protein hob2): hob2delta (deletion, microscopy) PMID:39239853
- rga6 (Rho-type GTPase-activating protein Rga6): rga6+ (wild_type, Overexpression, microscopy) PMID:26960792; rga6delta1-259 (partial_amino_acid_deletion, Overexpression, microscopy) PMID:26960792; rga6delta1-186 (partial_amino_acid_deletion, Overexpression, microscopy) PMID:26960792
